microRNA set: response to purine-containing compound (GO:0014074)
Species: Homo sapiens
Database: miEAA, GO Annotations indirect mature

microRNAs (114):
- hsa-miR-140-5p
- hsa-miR-484
- hsa-miR-4666a-3p
- hsa-miR-4789-5p
- hsa-miR-16-5p
- hsa-miR-6868-3p
- hsa-miR-8061
- hsa-miR-98-5p
- hsa-miR-106b-5p
- hsa-miR-302b-3p
- hsa-let-7f-1-3p
- hsa-miR-526b-3p
- hsa-miR-215-5p
- hsa-miR-27b-3p
- hsa-miR-567
- hsa-let-7b-3p
- hsa-miR-181b-5p
- hsa-miR-376a-5p
- hsa-miR-6506-5p
- hsa-miR-5011-5p
- hsa-miR-6738-5p
- hsa-miR-4789-3p
- hsa-miR-513c-3p
- hsa-miR-619-5p
- hsa-miR-548e-5p
- hsa-miR-520e-3p
- hsa-miR-302d-3p
- hsa-miR-381-3p
- hsa-miR-3184-5p
- hsa-miR-150-5p
- hsa-miR-192-5p
- hsa-miR-372-3p
- hsa-miR-3924
- hsa-miR-512-3p
- hsa-miR-5696
- hsa-miR-4760-5p
- hsa-miR-4643
- hsa-miR-20a-5p
- hsa-miR-3145-5p
- hsa-miR-664b-3p
- hsa-miR-6834-5p
- hsa-miR-190a-3p
- hsa-miR-520h
- hsa-miR-433-3p
- hsa-miR-30a-5p
- hsa-miR-200b-3p
- hsa-miR-19b-3p
- hsa-miR-466
- hsa-miR-23a-5p
- hsa-miR-423-3p
- hsa-miR-34b-5p
- hsa-miR-520d-3p
- hsa-miR-5089-5p
- hsa-miR-1185-1-3p
- hsa-miR-373-3p
- hsa-miR-6807-5p
- hsa-miR-182-5p
- hsa-miR-5194
- hsa-miR-302a-3p
- hsa-miR-300
- hsa-miR-203a-3p
- hsa-miR-582-5p
- hsa-miR-20b-5p
- hsa-miR-363-3p
- hsa-miR-6835-3p
- hsa-miR-520a-3p
- hsa-miR-4252
- hsa-miR-520c-3p
- hsa-miR-578
- hsa-let-7a-3p
- hsa-miR-33b-5p
- hsa-miR-1224-3p
- hsa-miR-1183
- hsa-miR-1277-5p
- hsa-miR-579-3p
- hsa-miR-93-5p
- hsa-miR-4438
- hsa-miR-103a-3p
- hsa-miR-17-5p
- hsa-miR-302c-3p
- hsa-miR-122-5p
- hsa-miR-520g-3p
- hsa-miR-513a-3p
- hsa-miR-1914-3p
- hsa-miR-423-5p
- hsa-miR-520b-3p
- hsa-miR-10b-5p
- hsa-miR-302e
- hsa-miR-526b-5p
- hsa-miR-106a-5p
- hsa-miR-519d-5p
- hsa-miR-6734-5p
- hsa-miR-576-5p
- hsa-miR-1224-5p
- hsa-miR-3606-3p
- hsa-miR-98-3p
- hsa-miR-519d-3p
- hsa-miR-6504-3p
- hsa-miR-664a-3p
- hsa-miR-656-3p
- hsa-miR-4735-5p
- hsa-miR-34b-3p
- hsa-miR-9-5p
- hsa-miR-1185-2-3p
- hsa-miR-4731-5p
- hsa-miR-205-5p
- hsa-miR-204-5p
- hsa-miR-7151-3p
- hsa-miR-297
- hsa-let-7f-2-3p
- hsa-miR-4263
- hsa-miR-4760-3p
- hsa-miR-5589-5p
- hsa-miR-1226-5p
